GO term: phosphoric ester hydrolase activity
Species: Candida parapsilosis CDC317
Database: Gene Ontology annotations
Description: Catalysis of the reaction: RPO-R' + H2O = RPOOH + R'H. This reaction is the hydrolysis of any phosphoric ester bond, any ester formed from orthophosphoric acid, O=P(OH)3.
Identifier: GO:0042578
Parent terms: is a hydrolase activity, acting on ester bonds
Child terms with annotated genes: phosphoric diester hydrolase activity (12); phosphatase activity (37)
Aspect: molecular function
Evidence codes: IEA electronic annotation

Genes annotated directly (1):
- FBP1 (fructose 1,6-bisphosphate 1-phosphatase): enables, IEA

Further genes annotated to more specific terms (48):
PTP2, CPAR2_804230, MIH1, CPAR2_807960, SAC1, OCA1, CDC14, CPAR2_501760, CPAR2_402570, CPAR2_603180, CPAR2_703270, CPAR2_204810, CPAR2_102960, PLC2, SIW14, LTP1, PHO100, CPAR2_303440, GDE1, PHO113, PDE1, CPAR2_406530, CPAR2_402520, PHO81, PLC1,
LIG1, CPAR2_105810, SIT4, CPAR2_502860, CPAR2_804250, YVH1, CPAR2_503330, INP51, CPAR2_208420, CPAR2_601490, PDE2, CPAR2_105390, PHO114, PPH21, CMP1, CPAR2_600500, PHO15, TPS2, TEP1, CPAR2_210240, CPAR2_400570, CPAR2_100420, APN2
